# autoimmune optic neuritis

Organism: Caenorhabditis elegans
Source: Alliance of Genome Resources disease annotations
Evidence codes: IEA electronic annotation

An autoimmune disease of peripheral nervous system that is located in the neuron projection bundle connecting eye with brain.

Associated genes (1):
- F35A5.1 (Titin-like): marker via orthology, IEA based on NEFH (Hsa)

Identifier: DOID:0040089
Parent terms: is a autoimmune disease of peripheral nervous system; is a optic neuritis
